increased histone H4-K16 acetylation at centromere outer repeat during vegetative growth
Schizosaccharomyces pombe, PomBase single-locus phenotype annotations

A cellular process phenotype observed in the vegetative growth phase of the life cycle in which acetylation of lysine at position 16 of histone H4 in centromere outer repeat regions occurs to a greater extent than normal.

Identifier: FYPO:0007311
Synonyms: increased histone H4-K16 acetylation at centromere otr during vegetative growth; increased histone H4-K16 acetylation at centromeric outer repeat region during vegetative growth; increased histone H4K16 acetylation at centromere outer repeat during vegetative growth
Parent terms: is a increased histone H4 acetylation during vegetative growth

Genes whose perturbation gives this phenotype (3):
- spt6 (transcription elongation factor Spt6): spt6-K20 (partial_amino_acid_deletion, Not assayed or wild type, Chromatin immunoprecipitation experiment) PMID:23851719
- clr3 (class 2 histone deacetylase Clr3): clr3delta (deletion, Chromatin immunoprecipitation experiment) PMID:23851719
- clr4 (histone lysine H3-K9 methyltransferase (Suv39) Clr4): clr4-F449Y (amino_acid_mutation, Not assayed or wild type, Chromatin immunoprecipitation experiment) PMID:28682306; clr4delta (deletion, Chromatin immunoprecipitation experiment) PMID:23851719
